Transcription factor: ARNTL2 (basic helix-loop-helix ARNT like 2)
Species: Homo sapiens
Database: ChEA3 tissue library, endocrine glands
Content: genes co-expressed with the factor in samples of this tissue

Co-expressed genes (300):
PGAM1, TRIP13, MYBL1, CENPI, TSR1, NLN, RUVBL1, SLC2A1, UHRF1, EXO1, POLR3G, ENO1, ICOSLG, MYBL2, RTKN2, CTB-50E14.5, CPS1, FTH1P21, TCEA1, PKM, ECT2, FANCI, PCDHB16, TRMT6, TRNP1,
IZUMO2, HAVCR1, GRM1, GNG4, STX2, PRDX2P1, RRAS2, C1orf105, CDCA7, C12orf75, ARHGAP11A, GALNT14, RP11-564D11.3, LEO1, TMEM158, ALPK2, ARL4C, ANLN, RP13-644M16.5, MRPL12, YBX1P10, RBMY2FP, CEP55, POLR3A, SLC17A3,
WDR17, RP11-356M20.1, UBASH3B, KRT1, MKI67, RP11-570G20.1, KIF11, GSR, RPF2, TIPE1, NIBAN1, TMEM11, ZIC2, KIF14, AC125634.1, EIF5A, RNF182, WNT5B, SACK1D, PLK2, ERMN, RGS20, SLC20A1, RACGAP1, PIGC,
RP4-576H24.4, RP11-100N21.1, AC013444.1, TUBA1C, MSANTD3, ZUP1, EIF5AL1, GMPR, MGAT5B, BNC1, ESPL1, KIFC1, CENPF, CPNE7, TFAP2A, NCAPH, RP11-146E13.5, RAD54B, NCAPG, RP11-381E24.1, RP5-903E17.2, FLG, BCO1, HNF1B, CIP2A,
BOLA2B, SKA3, NOL11, CCNA2, RP11-887P2.3, TAF1A, TARS1, FECH, GGH, SHCBP1, CSE1L, GBX2, PFN1P1, NSUN5, ASPM, MTHFD2, FJX1, S100A16, ZNF547, TUBB, ILDR2, UTP15, NKX2-5, RP11-49I11.2, RD3,
LIPC, ARMC1, PTDSS1, TPX2, CNEP1R1, TM4SF18, DDX21, TOP2A, SLC1A5, SPATA21, C16orf95, IGSF23, MCM4, KIF20A, SNX18P7, PANO1, KIF18B, RUMY3, HJURP, RP11-297L17.6, UCK2, AIMP1P2, OR1F1, ABCA12, SLC7A5,
MYH16, ESCO2, RP11-430H12.2, SLC7A1, IRAK1, HAUS1, ALX4, PDCD11, FTH1P5, ANKRD33B, CPA6, YBX1P6, LOXL2, SLC6A11, LRRN4, TMPO, CTD-2575K13.6, RP11-366M4.15, IARS1, AC002075.4, SLC6A16, MXI1, CDCA8, SGO2, CTD-2561J22.1,
BLVRB, LMNB2, KPNB1, SERTAD4, RPSAP54, SLC25A18, HNRNPA1P42, ARSL, RP4-576H24.2, ZNF971P, RP11-344N17.12, PAX2, RP11-126O22.1, SMYD4, LL0XNC01-240C2.1, TAS2R2, PIGX, SLX1B, EEF1A1P14, TCEA1P2, SIRPD, TMC1, CIAO3, SRPK1, IKBIP,
FBLIM1, LYPLA1, CH17-296N19.1, CCNF, KCNMA1, FBXO4, FLNA, AURKA, LLNLF-176F2.1, IQGAP3, LBR, ATP6V0CP3, NCEH1, WWTR1, ERCC2, THAP2, RP11-34P13.16, SNCA, SAPCD2, RP11-478C6.1, C18orf54, DISP3, TTK, PKHD1, INTS7,
KIF4A, HEMGN, PAICS, MPP1, SANBR, TLL2, AC243687.1, ZWINT, LL0XNC01-116E7.1, GNRHR2P1, FAH, ZNF488, FEN1, PLEKHA6, ELFN2, NYX, C1orf167, IL31RA, SMC4, CENPL, RP11-318K12.1, PAM16, CENPE, CELP, GINS1,
PYGL, WNT7B, SLCO1B7, TCF19, RAB8A, BOLA2, RP11-805F19.4, GAS2L1, SLCO4A1, PRKCE, RP11-96O20.4, RP11-52B19.10, IARS2P1, TM4SF19-DYNLT2B, B4GALNT1, GSTT4, DUSP5P1, TYMS, FOXM1, MPZL1, NEIL3, MAD2L1, CDCA2, PAX6, BRCA2,
RP11-49I11.3, FIGN, TM4SF19, GAPDH, MTFR2, PLEC, SELENOK, RP11-125O5.2, PSMD11, POLR2G, CEMIP2, KIF2C, RP11-195C7.3, SLCO1B3, DCUN1D1, FBXO43, FOSL1, RAI14, PPP2R3B, GJC1, KAAG1, EXT1, ZWILCH, KRT81, GPR39
